Organism: Homo sapiens
Source: miEAA, GO Annotations indirect mature

microRNAs (47):
- hsa-miR-7977
- hsa-miR-1260a
- hsa-miR-1250-3p
- hsa-let-7a-5p
- hsa-miR-4723-3p
- hsa-miR-6791-3p
- hsa-miR-6849-3p
- hsa-miR-1237-3p
- hsa-miR-215-5p
- hsa-miR-6836-3p
- hsa-miR-4469
- hsa-miR-3183
- hsa-miR-34a-5p
- hsa-miR-6877-3p
- hsa-miR-6781-3p
- hsa-miR-6749-3p
- hsa-miR-532-3p
- hsa-miR-6868-3p
- hsa-miR-1224-3p
- hsa-miR-7111-3p
- hsa-miR-6847-5p
- hsa-miR-5193
- hsa-miR-218-5p
- hsa-miR-6515-3p
- hsa-miR-615-3p
- hsa-miR-4433b-5p
- hsa-miR-6829-3p
- hsa-miR-4286
- hsa-miR-1236-3p
- hsa-miR-1248
- hsa-miR-3194-5p
- hsa-miR-4257
- hsa-miR-1281
- hsa-miR-877-3p
- hsa-miR-2682-3p
- hsa-miR-6778-3p
- hsa-miR-3152-5p
- hsa-let-7e-5p
- hsa-miR-192-5p
- hsa-miR-6769b-3p
- hsa-miR-1260b
- hsa-miR-660-3p
- hsa-miR-323b-3p
- hsa-miR-6819-3p
- hsa-miR-153-5p
- hsa-miR-6865-3p
- hsa-miR-4279

microRNA set: nucleobase-containing small molecule metabolic process (GO:0055086)
